# lactate biosynthetic process

Organism: Caenorhabditis elegans
Source: Gene Ontology annotations
Aspect: biological process
Evidence codes: IDA direct assay; IEA electronic annotation

The chemical reactions and pathways resulting in the formation of lactate, the anion of lactic acid.

Genes annotated directly (2):
- djr-1.1 (Glutathione-independent glyoxalase DJR-1.1): involved in, IDA PMID:22523093; IEA
- djr-1.2 (Glutathione-independent glyoxalase DJR-1.2): involved in, IDA PMID:22523093; IEA

Identifier: GO:0019249
Synonyms: lactate anabolism; lactate biosynthesis; lactate formation; lactate synthesis
Parent terms: is a lactate metabolic process; is a monocarboxylic acid biosynthetic process
